Kinase: INSR (insulin receptor)
Organism: Homo sapiens
Source: KEA3, HIPPIE library
Content: binding partners from HIPPIE

Interacting proteins (147):
ACP1, ACTB, ADRB2, AGAP2, AGRN, AHSG, ANK2, ARF1, ARF6, ARHGAP26, ARHGEF7, ARRB2, ATF4, ATIC, ATP6V1B1, BCAR1, CAV1, CAV3, CBL, CEACAM1, CGGBP1, CLEC3A, CRK, CRKL, CSK,
CYTH2, CYTH3, DCN, DNASE1L2, DOK1, DOK4, DOK5, DUSP18, DUSP19, EGF, ENPP1, FABP4, FRS2, FUS, GAB1, GABRD, GRB10, GRB14, GRB2, GRB7, HACD3, HERPUD1, HGS, HNRNPL, IGF1,
IGF1R, IGF2, INPPL1, INS, INSL5, INSR, INSRR, IRF7, IRS1, IRS2, JAK1, JAK2, KHDRBS1, KIF5A, KMT2C, KRT27, LARP1, MAD2L1, MAPK1, MAPK3, MARCHF1, MOK, MPZL2, MYT1L, NCK2,
NTRK1, PICALM, PIK3R1, PIK3R3, PLCG1, PLEKHH1, PON2, PPM1A, PPM1F, PPP1R16B, PRKAA1, PRKAA2, PRKCA, PRKCD, PRKCI, PTK2, PTPN1, PTPN11, PTPN12, PTPN2, PTPN3, PTPN6, PTPRB, PTPRC, PTPRF,
PTPRG, PTPRJ, PTPRK, PTPRO, PTPRR, RAF1, RASA1, RHOB, RHOQ, RPS6KB1, SCGB1D1, SH2B1, SH2B2, SH3BP2, SHC1, SMAD2, SNX1, SNX17, SNX2, SNX27, SNX4, SNX6, SOCS1, SOCS2, SOCS3,
SOCS6, SORBS1, SQSTM1, SRC, SSH1, STAT5A, STAT5B, STUB1, STYX, SYNCRIP, TCERG1, TEAD1, TMEM17, TRAP1, TRIM25, TRIM3, UBQLN1, UNC5CL, VAV1, VAV3, YWHAB, ZC3H3
